Gene set: NCI-H520
Species: Homo sapiens
Database: Harmonizome dataset Klijn et al., Nat. Biotechnol., 2015 Cell Line Gene CNV Profiles
Set type: cell line
Association: gene-cell line associations by copy number variation of gene across cell lines
Measurement: copy number variation by microarray

High copy number (1069):
PTCH2, GDAP2, SNORD46, FLJ35816, WDR3, DYNLT4, RNF220, TESK2, UROD, RNU5D-1, BTBD19, DGKQ, LOC100129917, SPON2, CPLX1, IDUA, LINC01144, KIF2C, PLK3, PCGF3, HECTD3, TMEM175, SNORD55, GAK, HPDL,
SLC26A1, RNF212, MUTYH, EIF2B3, SPAG17, FGFRL1, ZSWIM5, RNU5F-1, TOE1, BEST4, SNORD38B, SNORD38A, RPS8, TMED11P, MMACHC, PRDX1, CCDC163, AKR1A1, ARMH1, ZNF474, PSMD7, LOC100505841, DPYSL3, MIR5584, FAM13A-AS1,
PDE6B, ATP5ME, MYL5, SLC49A3, TENT5C, CCDC24, B4GALT2, SLC6A9, KLF17, ST3GAL3, MIR5093, LOC727710, LINC00311, KDM4A-AS1, KDM4A, CLMB, MIR1910, GINS2, DUT, CTDSPL2, GSE1, IPO13, DPH2, ATP6V0B, ARTN,
TMEM53, BSG, DNAAF1, HERC3, RNF126, POLRMT, FGF22, NAP1L5, RNU6-33P, MIR1302-11, WASH5P, LINC01002, OR4F17, FAM138F, PLPP2, HCN2, PRSS57, FSTL3, FAM53A, LOC100507054, EIF3J, EIF3J-DT, KIAA0513, ZDHHC7, LINC00160,
CHST4, TAT, LOC100132529, MARVELD3, HSDL1, LINC01426, ZNF19, ZNF23, ORC3, RARS2, DMAP1, ERI3, AKIRIN2, CIBAR2, ATP2C2, CALB2, LOC400548, KCNG4, BRD7, CLIC6, ZFHX3, ATAD5, ADCY7, WFDC1, IRF8,
TAF1C, USP10, ADAD2, TMEM125, C1orf210, SLC35G3, SLFN5, EMC8, COX4I1, ZNF821, ATXN1L, NECAB2, OSGIN1, SLC38A8, LINC01304, ADAP2, ST3GAL2, CCL2, CCL7, TEFM, DHRS11, MLYCD, HCCAT5, MRM1, JAKMIP2-AS1,
MAF, SOD1, SCAF4, SUPV3L1, PTPRF, MEAK7, MIR3182, PIGG, ZNF721, CCL11, MBTPS1, ABCA11P, FCSK, RNU6-23P, PHLPP2, COG4, SLBP, RSPO1, TMEM129, MIR571, ZNF141, SNORA70D, AP1G1, KLHL36, COTL1,
SUZ12P1, MIR4733, LOC400590, MED8, HYI, SZT2, TBC1D29P, LRRC37BP1, SH3GL1P2, CDCA8, DDX19B, LOC150051, CMTR2, CLEC18C, CRLF3, EXOSC6, SMG1P7, RNF135, LOC100506083, DDX19A, SLC35A1, AARS1, SNORD111B, MIR140, SNORD111,
DHX38, TIE1, LOC100132481, ALDH1L1-AS2, CDC20, MPL, ELOVL1, CMIP, GOSR1, CFAP57, NUP210P1, HP, TXNL4B, PMFBP1, C3orf22, TXNRD3, PKD1L3, IST1, LOC100289673, DHODH, SPACA1, SNORD71, LOC729313, LOC100506172, MYO19,
DPRXP4, CDH13, LOC646021, SLC6A4, NTM, NF1, ZNHIT3, ALDH1L1, SEC22A, CERS4, PLCG2, AIRIM, MACF1, CCL13, CCL1, CCL8, RNASEH1-DT, RNASEH1, RPS7, H1-10, ZNF876P, ZNF732, GRIK3, LOC90246, ARGFXP2,
PGBDF, GAS2L2, RASL10B, RHOT1, RAB7A, HPR, SF3B3, ERMAP, RHBDL3, TACC3, ZNF691, LINC01565, HIVEP3, SVBP, LOC100129924, P3H1, C1orf50, LOC644662, RPN1, SEC61A1, KBTBD12, CLDN19, HMCES, PDPR, PDIA5,
NSRP1, LOC100506596, GP9, NDRG4, LOC100129617, CDYL2, LOC100507855, TMEM98, WWP2, PDXDC2P, MIR423, MIR3184, NCAPD3, JAM3, TMCO2, CLEC18A, CPD, CHST13, ZXDC, UROC1, PKD1L2, RAB11FIP4, CFAP100, CD320, RPS28,
NDUFA7, PIGW, GGNBP2, DSCR9, KANK3, VPS26C, VPS26B, HSBP1, LOC100128239, H1-10-AS1, SETD6, SLC2A1-DT, SLC2A1, THYN1, LOC100130507, LRRC37B, SH3GL1P1, GLB1L3, ACAD8, SUZ12, BLMH, SLC41A3, KLF15, ANKRD13B, AKIRIN1,
GJA9, MYCBP, NDUFS5, RHBDL2, GJA9-MYCBP, RRAGC, ABHD15, CFAP100-DT, MMP28, TAF15, CORO6, RNF5P1, ALDH1L1-AS1, MIR4255, TP53I13, GIT1, EFCC1, CFAP92, LOC100132731, ACAD9, LOC653712, SMAP2, ZFP69B, ZFP69, EXO5,
HSD17B2, CCL5, HEATR9, MPHOSPH6, SLFN13, SLFN12, RDM1, LYZL6, TMIGD1, YBX1, FLOT2, ZMPSTE24, TF, SLFN12L, NTM-AS1, RLF, LHX1, SLC38A7, APOOP5, MIR4732, MIR451B, MIR451A, MIR144, ERAL1, AP2B1,
DHRS13, PPIH, IL34, GOT2, ROPN1B, PPIAL4A, NBPF8, LOC730257, LINC00623, B3GAT1-DT, SLFN11, SLFN14, PEX12, SNORD7, CTRB1, ZFP1, CCL4L1, CCL4L2, CCL3L1, TBC1D3C, TBC1D3H, MIR4720, CNOT1, SDR42E1, SNORA46,
EVI2B, EVI2A, MIR4724, TAOK1, OMG, SNORA50A, SRGAP2B, CHST6, EBNA1BP2, CFAP144, MIR193A, PHF12, SSH2, RIPPLY3, GLG1, OPCML, RFWD3, LOC729159, CLEC18B, NPIPB15, LOC283922, MLKL, NOB1, HPCAL4, TMEM231,
MIR4725, MIR365B, VAC14-AS1, NQO1, TMCC1, BCAR1, ITGB5, CDV3, UMPS, EFCAB5, MIR544B, MTSS2, FAM86JP, NME9, RUMY4, PPIAL4G, SEZ6, ARMC8, ALG1L1P, C17orf75, DBR1, MSL2, FOXL2NB, FOXL2, LOC729305,
LDHD, TOPBP1, PIPOX, MYO18A, CTRB2, FA2H, TMCC1-DT, ASTE1, MRAS, ATP2C1, FLJ36000, COL9A2, MFSD2A, CAP1, WDR59, ESYT3, DNAJC13, PSMD11, MIR632, NPHP3-AS1, NFAT5, GABARAPL2, IL20RB, OXCT2, PPIE,
BMP8B, NLK, BMP8A, MIR1538, KRT18P55, LYRM9, NUFIP2, EDN2, MYO1D, CRYBA1, LOC100507210, PRR23A, PRR23B, PRR23C, BPESC1, AP2M1, ABCF3, ALG3, AATF, ECE2, CAMK2N2, GAN, CHST5, CFDP1, CCDC30,
ZMYND12, ZNRF1, RIMKLA, MIR1224, VWA5B2, PPCS, PSMD2, ZNF207, MUC13, BCO1, VAC14, XXYLT1, TMEM170A, ACAD11, ACKR4, MIR3137, RYK, EPHA10, COPB2, CDK5R1, EPHA3, PPT1, MRPS22, RBP2, COPRS,
PISRT1, LOC100507291, CLEC3A, RBP1, ADAMTS18, SNORD66, EIF4G1, NPHP3-ACAD11, C16orf46, GCSH, DVL3, MIR4523, NUDT7, TMEM108, ADAT1, TERF2IP, KARS1, LINC03042, ALG1L2, TRH, FOXJ3, UTP6, GUCA2A, GUCA2B, VAT1L,
FAM131A, ARVP6125, COL6A4P2, PPY2P, PYY2, PCCB, FAM86HP, H2BP1, FCGR1BP, UBA5, PIK3CB, FOXO6, PPIEL, NPHP3, TRIT1, PABPC4, NT5C1A, PFN1P2, HEG1, ALLC, LOC256374, FAIM, SNORA55, ATMIN, BFSP2,
CEP70, MIR4719, MIR2909, TBX15, SNX4, RUMY2, MGLL, CENPN, SCMH1, LOC100507548, MIR548I1, OSBPL11, MYCL, NOS2, NCK1, ZNF148, SLC35G2, MIR4522, CLCN2, TBC1D31, CMC2, FAM27E5, DUSP26, EPHB3, HAO2,
STAG1, NOTCH2, MAP6D1, WARS2, EIF2B5, LOC653513, ACP3, CTPS1, SLFNL1, CCL3L3, TBC1D3B, HEYL, CNTNAP4, POLR2H, ADAM30, HSD3B2, WSB1, SLFNL1-AS1, SLC12A8, PARL, KCNQ4, MIR4788, ANAPC13, NFYC, MIR30C1,
NFYC-AS1, MIR30E, LRRC15, NOL4L, MIR4448, MIR5092, CITED4, REG4, HSD3BP4, THPO, TSPYL3, ABCC5, KLHL6, PLAGL2, ACACA, NKD1, POFUT1, YEATS2, CHRD, ZNF697, LINC00622, TTC3, GOLM2, CPN2, HTR3D,
RUVBL1, NBPF7P, LOC149950, DNMT3B, HSD3B1, TADA2A, C17orf78, SDHAP2, MAPRE1, PHGDH, ABCC5-AS1, HMGCS2, TMEM44, GP5, FAM13A, MIR1825, DGKG, TM4SF19, TM4SF19-DYNLT2B, LINC00887, MUC4, WWOX, COL6A5, TMEM44-AS1, APOD,
TM9SF4, HTR3E, ASXL1, DYNLT2B, SLC51A, LOC100653245, PPP1R2, DUSP14, KLHL24, LOC100508227, HTR3C, ZDHHC19, COMMD7, BCL6, LOC100131635, PCYT1A, ZNF684, RCAN1, LINC00885, RTP4, MASP1, SYNRG, LSG1, EMBP1, B3GNT5,
RTP2, DDX52, RPL39L, UBXN7, GNG7, LOC100505920, ALKAL1, KIF3B, RTP1, FGFR3, VPS8, FAM43A, LOC100507391, MIR570, ATP6V1H, PLXND1, LOC100507516, MIR570HG, HNF1B, ETV5, MCF2L2, RB1CC1, MAGEF1, ATP13A3-DT, LOC100505710,
TBCCD1, CRYGS, DNAJB11, MAP3K13, KCNAB1-AS2, NPBWR1, SPAG4, C3orf70, LOC100507033, MRPL15, LYPLA1, GHRH, SST, RPN2, FER1L4, NMRAL2P, EHHADH-AS1, ACAP2, ERGIC3, EHHADH, LOC220729, SPTSSB, BDH1, SMCO1, RGS20,
ST6GAL1, GMPS, TRA2B, KCNAB1, AHSG, LINC02817, TNK2, RNF168, TNK2-AS1, LAMP3, ATP13A3, MANBAL, C20orf203, HCK, MIR548AQ, IGF2BP2, LOC253573, LPP, CPNE1, MUC20, LOC100129516, FLJ42393, LPP-AS2, TCEA1, RUBCN,
FGF12, CCM2L, IGF2BP2-AS1, FETUB, HRG, REXO6P, C20orf173, MIR922, TMEM41A, LOC100507420, SLC33A1, LIPH, NRROS, SNHG33, RBM12, TIAM1, HES1, KCNAB1-AS1, SENP2, MISO1, NFS1, SLC39A10, VPS26A, DUSP10, EFCAB8,
RBM39, TFRC, MIR4797, ROMO1, LOC647323, NNAT, BLCAP, MCCC1, MROH8, CLDN11, DPPA2P3, DRC9, LOC100505902, XKR7, LOC100288562, REXO1L2P, REXO1L1P, NORAD, LRCH3, FBXO45, LOC100507403, WDR53, MIER2, DNAJC19, FXR1,
DUSP15, TPX2, MYLK2, RAB11FIP1, BRF2, FYTTD1, ADGRA2, FOXS1, SDHAP1, CNBD2, LINC01014, RPL35A, LINC01208, CCDC39, PHF20, ERLIN2, LOC728024, PLPBP, FNDC3B, MIR28, LINC00578, TACC1, LOC100128164, SEC62, BCL2L1,
TBL1XR1, SCAND1, ZNF703, MB21D2, GOT1L1, COX4I2, ADIPOQ, DLG1, ADIPOQ-AS1, HTRA4, PLEKHA2, CA1, KALRN, CA2, MIR569, TIPARP-AS1, FLJ46066, CA3, ADRB3, CEP63, ATP13A5, TM2D2, SLC7A14, SAMD7, PDRG1,
DLG1-AS1, CA13, FAM222B, MGC2889, GPR160, KNG1, MELTF, PLAAT1, LINC00886, PA2G4P4, LOC100287792, SNORA81, SNORA4, RFC4, SNORA63, MIR1248, EIF4A2, SNORD2, FGFR1, CEP19, SLC2A2, TIPARP, SOX2, PAK2, SPG11,
TTLL9, ATP13A4, LOC100505609, MELTF-AS1, TTC14, LRRIQ4, LRRC31, SKIL, DCUN1D1, EIF4EBP1, KCNMB2, SSR3, SOX2-OT, TPRG1, TNIK, RNU6-42P, PIGX, TLDC2, PRKCI, PIGZ, TPRG1-AS2, OPA1-AS1, OPA1, LRRC34, NCBP2AS2,
CRISPLD2, LETM2, IL1RAP, ZMAT3, PIK3CA, RPL22L1, MYNN, PLD1, NDUFB5, NCBP2, TERC, ACTRT3, RUNX1T1, LSM1, ASH2L, DDHD2, USP13, PLPP5, TMEM212, LINC00489, ATP11B, PHC3, BAG4, KCNMB3, SENP5,
STAR, MRPL47, CCDC50, ZNF639, FAM157A, EIF5A2, FBN3, ACTL6A, NSD3, MFN1, GNB4, PSKH2, SAMHD1, LMLN, GMNC, LEKR1, NAALADL2, PEX5L, SERPINI1, PEX5L-AS2, NAALADL2-AS3, NLGN1, GOLIM4, SNAR-I, RBL1,
MECOM, UTS2B, PYDC2, NEK11, CNBD1, FLJ46284, P3H2, LRRC77P, ATP6V0D2, CLDN1, LINC02906, SPATA16, PALM, C8orf33, TMEM207, TRIQK, SLC7A13, CIBAR1-DT, CLDN16, CNGB3, EGFEM1P, SRPRB, MMRN1, FRG2, MIR551B,
MIR4789, ZNF252P-AS1, GLB1L2, DCAF4L2, MIR944, TP63, DUX4L7, DUX4L6, DUX4L5, DUX4L4, DUX4L3, DUX4L2, DUX4L8, DUX4L1, GEM, CPNE3, ANKRD18DP, WWP1, NCEH1, RMDN1, ASIC2, PDP1, MIR378D2, TMEM64, TSPAN5,
ECT2, RAD54B, CDH17, LOC100506351, MIR4661, MMP16, GHSR, SLC26A7, TNFSF10, OSTN, RBM12B, FSBP, TMEM67, PIP4P2, LRRC69, CIBAR1, FP6628, LOC100507661, RBM12B-AS1, C8orf88, NECAB1, OTUD6B-AS1, CALB1, OTUD6B, ST18,
OSGIN2, DECR1, MIR875, MIR599, ZFAT-AS1, NBN, NPFFR2, RIPK2, LINC00534, UNC5D, NNT, ZHX2, PDE4DIP, CTBP1-DT, LOC100130872, MAEA, CTBP1, CTBP1-AS, TSG1

Low copy number (526):
SUGP2, HOMER3, DDX49, COPE, UPF1, COMP, CRTC1, ARMC6, CERS1, GDF1, MAU2, HAPLN4, TM6SF2, BORCS8-MEF2B, GATAD2A, TMEM161A, SUGP1, MEF2B, BORCS8, MIR640, NR2C2AP, RFXANK, NCAN, SLC25A42, ANKRD33B,
LOC100133299, DAP, CMBL, TRIO, ROPN1L, MYO10, RETREG1, LOC100130744, ANKH, MARCHF6, ZCCHC3, YJEFN3, CILP2, NDUFA13, TSSK6, LPAR2, PBX4, GMIP, OTULIN, SEMA5A, SNORD123, SNHG18, TAS2R1, FBXL7, MIR887,
CCT5, LOC285692, ATPSCKMT, MARCHF11, ZNF622, LOC401176, CTNND2, LOC401177, CD93, LOC729506, DNAH5, LOC100128508, LINC01194, OTULINL, MIR4637, MIR4458, MIR4636, MIR4458HG, LINC00656, APMAP, ACSS1, CST7, GGTLC1, FAM182B, C20orf96,
ATP13A1, ZNF14, LOC100287160, ZNF101, LINC00663, ZNF682, ZNF93, ZNF90, ZNF506, BANF2, ZNF253, CST1, CST2, NINL, CST9, CST3, LINC01431, NXT1, CST4, GINS1, ABHD12, CST5, GZF1, CST9L, LOC100289308,
CST13P, CST8, CST11, CSTL1, NAPB, SYNDIG1, VSX1, LOC284798, ENTPD6, PYGB, RPSA2, BFSP1, PCSK2, THBD, SSTR4, NANP, FAM182A, LOC100134868, ZNF337, SLC24A3, ZNF486, MIR663AHG, MIR663A, NCOR1P1, LOC100505851,
ZNF726, ZNF91, KIZ, RALGAPA2, NKX2-2, INSM1, SMIM26, XRN2, SEC23B, NAA20, CRNKL1, RBBP9, POLR3F, MIR3192, FBXO33, FLJ33581, LOC100505664, DZANK1, OTOR, SNRPB2, CFAP61, LINC01432, RRBP1, PAX1, NKX2-4,
LOC100130264, LOC284788, ZNF429, LINC00664, LOC100287166, KIF16B, RIN2, IPO5P1, DSTN, HAVCR1P1, SCP2D1-AS1, SCP2D1, DTD1, LOC100270804, LINC00652, ZNF730, ZNF43, ZNF100, LOC641367, SNX5, KAT14, ZNF493, PET117, MGME1, ZNF133,
ZNF728, LINC00851, SNORD17, ZNF738, OVOL2, ZNF254, LOC642426, OR11H12, ZNF737, ZNF724, LOC400682, LINC01233, ZNF98, ZNF729, ZNF492, GOLGA2P9, LOC374890, ZNF626, ZNF708, ZNF676, ZNF208, ZNF257, DEFB132, ZNF681, ZNF99,
DEFB129, DEFB128, ZNF85, MIA2, DEFB126, DEFB127, DEFB125, ZNF675, POTEG, MIR1270, ZNF430, FLRT3, ZNF714, ZNF431, LINC00261, HM13, LINC00028, MCTS2, HM13-AS1, REM1, DEFB124, DEFB122, DEFB121, DEFB123, MIR3687-1,
MIR3648-1, TEKT4P2, PELATON, MYT1, LINC01270, PMEPA1, DEFB119, TSHZ2, DEFB118, PCK1, MIR4532, BCAS4, ZNF217, CIMIP1, MIR3194, SPO11, RAE1, MTRNR2L3, MIR4325, LOC100291105, ATP9A, NPBWR2, BMP7, NFATC2, KCNG1,
DEFB116, PEDS1, ANKRD60, GCNT7, RTF2, CASS4, CSTF1, DEFB115, CTCFL, FAM209B, FAM209A, LOC100130156, SLCO4A1-AS1, TFAP2C, SLCO4A1, AURKA, APCDD1L-DT, FLJ32154, MIR4756, LOC79160, RBM38, ZNF826P, SUMO1P1, LSM14B, PSMA7,
OPRL1, TAF4, MIR296, MIR298, GNAS-AS1, GDF5, GDF5-AS1, LOC100128310, CYP24A1, MIR1289-1, LKAAEAR1, MIMS2, PFDN4, BCAS1, SACK1C, EIF6, PEDS1-UBE2V1, MMP24, SALL4, CEBPB, MC3R, SS18L1, STMN3, KCNB1, SNORD12C,
SNORD12B, SNORD12, UQCC1, ZFAS1, MIR1257, NTSR1, MOCS3, LOC100505771, ADNP, ZBP1, RTEL1, PPP4R1L, RTEL1-TNFRSF6B, DOK5, UBE2V1, CDH4, PCMTD2, LOC100506175, PREX1, GSS, MIR499A, MIR499B, MYH7B, ACSS2, ZNFX1,
MIR1302-5, DDX27, RIPOR3, MTG2, SEPTIN14P20, HRH3, FLJ44790, TPD52L2, DNAJC5, MIR941-3, MIR941-2, MIR941-1, MIR941-4, TCEA2, MIR645, DPM1, GATA5, LOC100652930, SAMD10, GNAS, LOC100131174, SPATA2, ZFP64, PRPF6, RNF114,
APCDD1L, OSBPL2, SNAI1, RGS19, TRERNA1, NPEPL1, MIR1-1HG, ADRM1, ABHD16B, GMEB2, C20orf181, LINC00659, MIR647, MIR1914, UCKL1, ZNF512B, C20orf204, UCKL1-AS1, SOX18, MIR1-1, MIR133A2, CRMA, KCNQ2, ZBTB46, RPS21,
CBLN4, ZMYND8, CABLES2, RAB22A, MRGBP, STX16-NPEPL1, VAPB, TGM2, GGT7, MIR3616, STX16, LOC100131496, BPI, SLC32A1, EYA2, ARHGAP40, MIR124-3, RBBP8NL, OGFR, PTPN1, SULF2, LAMA5, MIR4758, KIAA1755, COL9A3,
PHACTR3, DIDO1, YTHDF1, TCFL5, GID8, DPH3P1, LINC00494, KCNK15, ADIG, RIMS4, LOC100506384, SLC9A8, CDH22, LBP, EEF1A2, MMP9, LOC100128028, AHCY, ASIP, SNORA71C, SNORA71B, SNORA71A, SNORA71D, MIR646, NELFCD,
SLC12A5, PTGIS, SNHG17, PARD6B, BHLHE23, TRPC4AP, CCN5, TUBB1, SNORA71E, SNORA60, SNHG11, MIR4533, NKAIN4, MIR4326, FLJ16779, ARFGAP1, LINC00029, LINC01056, MIR548AG2, CTSZ, SLC17A9, HAR1A, BIRC7, MIR3196, SLC2A4RG,
ZGPAT, ARFRP1, TNFRSF6B, DYNLRB1, MAP1LC3A, CHRNA4, LIME1, COL20A1, PPP1R16B, EDEM2, MIR646HG, LOC100506470, LOC63930, STAU1, ZNF831, ACTR5, HAR1B, TOX2, PPDPF, PROCR, EDN3, SLMO2-ATP5E, ATP5F1E, PRELID3B, SLC35H1,
ELMO2, HMGB3P1, NCOA6, TP53INP2, PIGU, SRMS, SLC2A10, PTK6, CD40, RBPJL, LOC649330, HNRNPCL1, MATN4, NCOA5, SDC4, B4GALT5, FNDC11, ITCH, MIR644A, LOC729296, HELZ2, SACK1D, JPH2, LINC01260, TP53RK,
SYS1, ARFGEF2, DHX35, CDH26, ZNF335, NRM, MDC1, PPP1R18, GUSBP10, SYS1-DBNDD2, LRP1, OSER1, LOC339568, ADA, FAM217B, PCIF1, RALGAPB, MIR548O2, CSE1L, MIR1228, NXPH4, HNF4A, SLPI, GDAP1L1, DHX16,
OSER1-DT
